procollagen galactosyltransferase activity
Rattus norvegicus, Gene Ontology annotations

Catalysis of the reaction: UDP-galactose + procollagen 5-hydroxy-L-lysine = UDP + procollagen 5-(D-galactosyloxy)-L-lysine.

Identifier: GO:0050211
Parent terms: is a UDP-galactosyltransferase activity; is a catalytic activity, acting on a protein
Aspect: molecular function
Evidence codes: IBA biological aspect of ancestor; IEA electronic annotation; ISO sequence orthology; ISS sequence or structural similarity

Genes annotated directly (3):
- Colgalt1 (collagen beta(1-O)galactosyltransferase 1): enables, IEA; ISO
- Colgalt2 (collagen beta(1-O)galactosyltransferase 2): enables, IBA
- Plod3 (procollagen-lysine, 2-oxoglutarate 5-dioxygenase 3): enables, IEA; ISS; ISO

Shown not to apply (1):
- Cercam (cerebral endothelial cell adhesion molecule): enables, IBA
